Disease: ventriculomegaly-cystic kidney disease
Species: Homo sapiens
Database: GenCC gene-disease validity submissions
Identifier: MONDO:0009063

Genes (1):
- CRB2 (crumbs cell polarity complex component 2): strong (autosomal recessive, Genomics England PanelApp); supportive (autosomal recessive, Orphanet) PMID:25557780; definitive (autosomal recessive, G2P) PMID:25557780
